Gene list: Puberty, Precocious
Species: Homo sapiens
Database: Harmonizome dataset HuGE Navigator Gene-Phenotype Associations
Set type: phenotype
Association: gene-phenotype associations by automated GWAS curation
Measurement: genetic association by text-mining

Genes (291):
GDF1, BCAT1, DBH, POMC, PTPN11, CYP1A2, TENT5A, ECT2, EIF2B2, IGFBP2, HTR2C, CYP21A2, NBN, FSHB, INHBB, CYP2A6, COMT, CHRNA6, NODAL, FOXL2, POF1B, ADRB2, AGT, RETN, IGF2R,
NFKB1, CCR3, TACC1, NFKB2, CHRNA9, SRD5A2, INSRR, MAOA, FMN2, PPARG, NLRP5, SMAD2, APOE, AIRE, CHRNA10, GABRA1, TGFB3, AGTR1, SMAD7, STAR, CYP1B1, CITED4, GH1, ACVR1B, SORBS1,
BMP2, BMP4, UCP2, PGR, ALDH1B1, SMAD3, CYP2B6, CYP1A1, PROKR2, IGFBP4, PCSK9, CHRNE, SREBF2, ARRB2, IRS1, BUB3, LHCGR, AMHR2, FST, ACE, DNAI7, DDC, LEFTY2, GDF6, CHRNB4,
SRD5A1, GALT, TACR3, PROK2, TAC3, INHBE, SLC2A12, BMP3, TGFBR2, UGT1A1, GABRB2, EIF2B5, EML1, GRK3, BMP7, TPH1, NR3C1, R3HCC1, TGFB2, NPY, PRLR, BMP8B, SERPINE1, CHFR, FGFR1,
GDF7, COL1A1, FMO3, SLC6A3, GHRL, FSHR, CHRNA1, LEPR, AMH, POLG, LDLR, SSTR2, DRD3, KISS1, KISS1R, DOT1L, IGFBP6, MFHAS1, LIPE, ACVR1C, UGT2B4, AKR1C3, VDR, DOK5, BMP6,
AKR1C2, DRD2, GABBR2, POU1F1, HBE1, PENK, CYP3A4, CHRNB1, CHRNA3, IL6, BMP5, CHRNA7, CDK12, NPY5R, NEK2, NKX2-1, LEFTY1, MC2R, SIM1, INHA, SSTR5, MAOB, SMAD4, DRD1, CHRNB3,
SLC2A6, MC4R, AR, UCP3, HSD3B1, CBR3, INS, MSTN, ESR1, CRHR2, SMAD5, TGFBR3, IGF1R, SMAD6, NOG, EME1, GNRHR, AKT1, SPAST, GNB3, ACVR1, SSTR1, SLC12A7, NR0B2, MCHR1,
ADRB3, FGFR1OP2, KRAS, SSTR4, IGF2, SLC6A4, BMP10, LIF, SSTR3, LEPROTL1, EIF2B4, FMO1, PLIN1, ACVR2A, TM7SF3, GHR, SCARB1, ACVRL1, GNRH1, TGFB1, GDF10, HSD17B1, SMAD1, DIAPH2, HSD17B2,
NPY1R, F5, CHRNA4, TH, BMPR2, LIN28B, GDF11, ROCK1, HIVEP1, PRL, CHRND, TAX1BP1, CCK, LEP, PCM1, HSD17B3, MC3R, CHRNA5, CYP11A1, SHBG, TNF, CRHR1, IL1RN, GAD2, IGFBP3,
ZNF71, IGF1, BMP15, GDF3, PTH1R, IGFBP5, ACVR2B, CD40LG, INSR, F2, ADAMTS13, PCSK1, PPIF, NEK4, UGT2B7, GHRH, CGB5, NOS3, BMPR1A, HTR1A, EBF2, CHRNB2, CEP70, IGFBP1, INHBC,
HTR5A, GDF2, AGTR2, FTO, ANKK1, LHB, CYP19A1, IGFALS, BMPR1B, CNR1, OPRD1, CHRNG, TGFBR1, GHRHR, ADIPOQ, AFF2, FMR1, GDF9, CYP17A1, HSD3B2, MAPK14, PDYN, OPRM1, ADAMTS9, CCL5,
ANOS1, SULT1A1, CHRNA2, UCP1, SST, B3GNT5, OPRK1, ESR2, ABCC8, BDNF, HSD17B4, TCF7L2, INHBA, CGA, DRD5, HTR2A
